Set: negative regulation of stress fiber assembly
Species: Homo sapiens
Database: Harmonizome dataset GO Biological Process Annotations 2025
Description: Any process that stops, prevents, or reduces the frequency, rate or extent of the assembly a stress fiber, a bundle of microfilaments and other proteins found in fibroblasts. (Gene Ontology, GO_0051497)
Link: http://amigo.geneontology.org/amigo/term/GO:0051497
Set type: biological process
Association: gene-biological process associations from curated gene annotations
Measurement: association by literature curation

Genes (25):
- ARAP1 (ArfGAP with RhoGAP domain, ankyrin repeat and PH domain 1)
- ARHGAP28 (Rho GTPase activating protein 28)
- ARHGAP6 (Rho GTPase activating protein 6)
- ARHGEF18 (Rho/Rac guanine nucleotide exchange factor 18)
- CGNL1 (cingulin like 1)
- CLASP1 (cytoplasmic linker associated protein 1)
- CLASP2 (cytoplasmic linker associated protein 2)
- DLC1 (DLC1 Rho GTPase activating protein)
- F11R (F11 receptor)
- INPP5K (inositol polyphosphate-5-phosphatase K)
- MYOC (myocilin)
- PFN1 (profilin 1)
- PHLDB2 (pleckstrin homology like domain family B member 2)
- PIK3R1 (phosphoinositide-3-kinase regulatory subunit 1)
- PKN2 (protein kinase N2)
- PPFIA1 (PPFI scaffold protein A1)
- RHPN1 (rhophilin Rho GTPase binding protein 1)
- RHPN2 (rhophilin Rho GTPase binding protein 2)
- SLTM (SAFB like transcription modulator)
- STMN1 (stathmin 1)
- TACSTD2 (tumor associated calcium signal transducer 2)
- TJP1 (tight junction protein 1)
- TMEFF2 (transmembrane protein with EGF like and two follistatin like domains 2)
- WAS (WASP actin nucleation promoting factor)
- WASF2 (WASP family member 2)
